# EM-2

Organism: Homo sapiens
Source: Enrichr library DepMap WG CRISPR Screens Broad CellLines 2019
Set type: genes whose CRISPR knockout reduces the fitness of a cancer cell line
Resource: https://depmap.org/

Genes (348):
PFDN4, ERCC4, GAS2L2, LARP1, ARHGAP45, TRIM49C, TBP, ACD, ARID3B, ECT2L, OR2T35, DOLPP1, GSDMD, STARD3, RPRD2, TAF5L, ACOT12, GALK1, STAT5B, CCND3, CHCHD5, DDI2, MAPK14, GOLGA6B, EP300,
PRKCSH, FBXO11, FANCA, OR4N2, SLC35B2, STRADA, DLD, CS, OTOP2, ELOVL1, RPUSD3, TULP1, LMAN2, NAMPT, FAAP100, CYB5B, COG7, MTA2, CHAMP1, TM9SF2, CDK3, BPTF, RBSN, ARHGAP1, IST1,
SULT1A1, DHX30, VPS54, RARRES2, PDS5A, TCP10L2, CDH5, EEF1AKMT2, SSB, UBE2K, FDX1, GTF2H2, KNTC1, ELOF1, GPAT2, CHST11, ITGB5, SOS1, COX4I1, MED24, LDB1, KRTAP15-1, MNT, CCDC78, ENPP7,
BRIP1, CA5A, PICALM, YPEL1, TMEM167A, SMARCA5, GNG3, MRPL23, GALE, PRAMEF5, RHOA, TBX3, FEM1A, ARID3A, DDX28, USP50, FZR1, PBX2, NT5C, UMPS, BTBD17, PRR22, GET4, TIGD1, HTT,
MRPS2, MYO18A, H2AC7, DDX39B, TGFBRAP1, KCNJ12, UBE2J2, SCAF8, HNRNPF, RNF146, CAD, TOR1A, OR2A4, RASSF4, SLMAP, RHBDL1, PSG8, PSMF1, SEPTIN9, LIPT1, PIK3CD, SREK1, TECR, SV2A, PRODH2,
ALDH18A1, ADSS2, AOC2, DNAJB6, NAGLU, DPH1, DCPS, DERL2, PDCD6IP, TYMS, LTBP3, LST1, CUL7, BCL9L, SUDS3, CHST6, NRXN2, FPGS, SPI1, PTPRU, SLC2A1, IFT57, STN1, SEC23B, TREML2,
RAB7A, GP1BB, OGDH, UXS1, CAMLG, TEKT2, SPDYE1, TAF1A, MRPL44, KXD1, DPM1, PLA2G4D, HTRA2, NFATC2IP, KIF22, ICMT, ZC3H10, RC3H1, GART, GON4L, FECH, C4A, AMBRA1, ATP6V0D1, CMIP,
DNAJB11, ZC3HC1, ASB7, TRAF2, ACTG1, FAM120A2P, GOLGA3, CCDC92, TP53, BORCS7, CBFB, RAB10, PTMA, FSCN2, BCR, USP4, WBP1L, MEMO1, RPP25L, HES7, PLEKHN1, HMBS, FIGNL1, RAB14, YME1L1,
GANAB, GDI2, MPDU1, SYT15, PEX7, MINDY2, ABL1, TMEM208, UROS, RAC3, SLC45A1, CUL9, CAB39, MARCHF6, GOLGA8N, SPMAP2, NDUFAF7, PFKFB4, RASA4, RAB3A, PABIR1, RAB2A, TBC1D5, SMURF1, PFAS,
AANAT, MTCH2, EXOC2, INMT, RPL13A, PPP2R2A, PROCA1, CLK2, API5, NOCT, OXSR1, MYB, NDUFA9, SLC25A22, CD27, OR8A1, TMED9, H3-3B, ARL8B, GPHRA, ASPSCR1, C16orf86, VPS26A, AIF1, USP17L5,
H2BC12, H1-2, CTC1, NDUFB7, RBM12, POLG, PACS1, LYL1, PPIAL4D, CEP55, KHSRP, CDC25A, TBC1D29P, UQCC1, GNPNAT1, STEAP3, AHCYL1, FAR1, TADA1, ATP5F1A, NGLY1, DLST, LLPH, SP1, AGO2,
RNF123, TSC2, PIAS1, CERS2, UPF3A, BRD2, ABCB10, GAB2, RER1, EMC2, NISCH, OAZ1, GABPB1, ZFP57, MARCHF5, TMED10, TEAD4, OST4, SHC1, RFWD3, PET100, MIMS1, MUC20, LMO2, IPPK,
PAICS, CLPS, FBXW11, AKT2, UTP6, PAPSS1, PDK2, ARHGEF5, TWF1, RANBP1, CCZ1B, LAIR1, FNDC10, KCTD10, MGAT1, STAMBP, KRTAP10-12, NDUFS1, GAS1, CITED2, STX4, BORCS5, MZF1, ZFP36L2, CORO6,
ZPBP2, FDFT1, CDRT15P3, SPATA31A5, RFK, H2AC11, EDRF1, NGDN, EMC6, SP2, RHBDF1, SAA2, AP3B1, ARF6, ATIC, NCOA1, TIE1, CARS2, PEDS1, GFPT1, RERE, HES3, CIT
